lung
Homo sapiens, TISSUES (Jensen lab), knowledge channel; confidence from 1 to 5

One of the usually paired compound saccular thoracic organs that constitute the basic respiratory organ of air-breathing vertebrates.

Identifier: BTO:0000763
Parent terms: is a respiratory system
Child terms with annotated genes: bronchoalveolar system (23); lung fibroblast (46); lung epithelium (5)
Aspect: BrendaTissueOBO

Genes annotated directly: confidence 4, UniProtKB-RC (2307):
TMEM176A, MACC1, SF3B2, PXMP4, LARGE1, NRG2, CASK, GNB1L, TRABD2A, CKS2, PEBP1, B3GNT9, KCTD6, MARCO, PCBP4, ANKHD1, DCXR, SFXN1, CSNK1E, FOXB1, MACROD2, FHL1, H2AC20, HEXIM1, E9PME4_HUMAN,
ATP5MK, CLP1, LTA4H, WDR26, CCDC78, TIMM8B, PELI3, TNNT3, CHRND, BAK1, UNC5C, LRRC18, KHK, DEFB106B, NPAS2, SH2D1A, MRPL4, DECR2, BRD9, TRARG1, PLK1, SLC25A19, CD207, ABI3BP, NLGN4X,
DCTD, SMN2, GSTT2B, TNFSF9, SRF, IMPACT, EXD2, NFE2L2, OXT, LGALS1, TAF11, RSL1D1, LRG1, DEDD2, EED, POLL, MON1B, HNRNPA0, INMT, BST1, PDCD2, SZT2, GRB7, MTNAP1, RUVBL1,
SNU13, BARX1, UBE3B, PAXBP1, TICAM1, PRP4K, MUC5AC, MRPL16, NT5C, BCAS2, RBM7, CXCL3, EXOC3, SGMS1, TCTN3, DEFB104A, FUS, ATP5MJ, BAD, REEP2, PSMD14, EIF4A2, NOS2, CEP72, SPATA13,
CERT1, TCF7L1, P2RY2, DLGAP5, S100A9, ZNF641, PLAT, TFB1M, RAB31, GMNN, ARF3, MIER2, SNRPA, HBA2, TYMP, CFC1B, DDX23, BDP1, RGS17, FTO, BPIFA1, ODR4, TMEM167A, ECSIT, FCGR2A,
IDH3B, PEX10, ATF3, USP54, SPAG17, CHIA, PIP4K2B, CHD8, KIF11, TMEM52B, TXNDC16, ADAMTS8, NPEPPS, GSPT1, ZNF598, MAD2L1, SEC14L1, PUS3, COQ9, APOC4, RTN1, DOHH, ETFDH, SERF1A, VAMP8,
ABHD6, MRTO4, PLK4, NME7, SSR2, GATA4, UVSSA, GALK1, RBM47, PRDX2, VEGFA, PTBP2, CASP12, NDUFB3, RTKN2, TMED7-TICAM2, BFAR, ABHD14B, MYOF, CDCA7L, SH3GLB1, KCTD14, PLRG1, ST8SIA4, ZNF839,
GFUS, MTHFR, TICRR, TRAPPC9, MS4A3, GFOD2, EXT1, DYRK4, PIK3C2A, NDUFA7, NCOA3, COQ2, CCN5, MAN2B1, VPS39, LSM4, UBA52, GLI4, KLF1, EIF2B2, PIAS4, KPNA1, PDHB, DEFB118, TARS1,
NSMCE3, OPA3, DCBLD2, HACL1, MMAB, MRPS27, CDK5RAP2, CLCA2, LRRC8E, ATP23, MRAS, KCNK13, CLEC4A, KIF16B, NBL1, SOX2, AURKB, TRIM58, FCHO2, KPNA3, GFI1, UBR4, AKAP13, SQOR, POLR2M,
NAGA, AGAP5, PPP2CA, FAM120A, ZNF337, TAPT1, SCGB3A2, AP4B1, BDH1, CHKB, POLR2E, DUOXA1, ABCA6, CD163L1, FKBP1A, LIPT1, EEF1AKMT3, BAIAP2L1, HAT1, UNC5B, ALDOA, DRC3, GPX4, MTFR1, IFT22,
FBP1, PRKX, MAEA, CYB561, SMIM12, ARID4B, SLC3A2, RIOK1, MXD1, ZNF593, CCL25, CDC50B, NFKBIB, SCRN2, TICAM2, LIMK2, TRA2B, CHLSN, PUS1, ST3GAL2, PTGER4, TNIP1, AKAP7, TRIM22, RGS16,
NOMO1, USP8, EIF6, NXT1, HNRNPDL, MBOAT2, CENPO, NFKBIZ, PPP1R3D, CABP4, DEFB127, TMEM203, GPN3, HMCES, NIPSNAP2, EGFLAM, ZMYND10, FOXJ1, TOPORS, MCMDC2, FSTL4, OARD1, TMCO6, MXD3, ARF5,
SNAI3, DYNC2I2, THUMPD1, MLEC, FAM89B, CTBP1, GPRASP2, FGF21, RBM4, TUBG2, FKBP9, EEF1D, SFI1, F2RL3, GUK1, GSTA2, VPS26B, MTHFD2L, METTL6, ZNF782, PTGS1, CHCHD6, DNAJB1, DRG2, SIRT6,
CEACAM8, MMP13, CISH, ELAC2, GOPC, ZNF500, HSPB1, MIF, CHMP4B, COQ6, SC5D, SLC22A5, NLE1, PDIA3, EPB41L3, FANCD2, CARS1, EEF2KMT, SLC26A6, CPM, CYTH2, CNPY3, DRG1, C3orf49, SNTB1,
CSNK2A1, CAST, CYP2F1, HEY1, SLC25A43, DHRS4, XYLB, ARRB1, SH3BGRL3, MAFG, VPS33A, LMO4, RFC4, TPGS2, OGFRL1, INPP5D, H2AC7, CCDC28B, MAGEH1, GPR132, GSTM4, ZNF100, RETREG1, ASCL1, RAB7A,
POLR2J2, POLA2, VPS29, GIMAP1, IDO1, TRPA1, C19orf47, TOX4, CHTF18, AMZ2, PLEKHG7, DEFB106A, RPSA, PAEP, GRAP2, SCG3, SNED1, PITX2, CRK, PSMC4, PTGER3, NDRG1, ZNF24, PURG, GPSM3,
FNIP1, CKB, RMC1, CCBE1, SELENBP1, CCL11, HARS1, ID2, RGL3, SHISA5, DEFB104B, KRT8, SYMPK, DAZAP1, SLC35D2, SDCCAG8, BUB1, EGLN3, PAFAH1B2, CD1B, STOML1, CTLA4, POPDC1, NUF2, GSDMB,
TMEM176B, ZNF136, ARHGAP42, RBKS, TNFSF11, ZNF557, FZD1, FCN1, VAC14, HDAC1, NANS, SLC24A1, VAMP5, MCUR1, CCRL2, EPRS1, BATF3, RNF183, NDFIP1, DCLRE1A, CYP4X1, PCDHA5, S100A11, MMP8, KCNE4,
ALG10, AARS2, PSMA7, GPX3, GORASP1, CHD7, ABCA3, TERF2IP, QPCT, PSAT1, MTRR, HOXD3, TPX2, NT5C3B, FOXJ2, CRELD1, CARS2, PLEKHA5, ENSA, ZNF133, SRC, IRF2BP2, APLP2, COL28A1, EDNRB,
PCBP3, ANGPT1, COX7C, PTCD3, GAGE2D, HTR3C, IL3RA, SCGB1A1, CCDC93, PSMD3, PGD, ZNF460, DNAJB11, UQCRFS1, DYNLL2, OSM, EFNB2, RBM6, JAM2, RBMX2, CLN6, VBP1, TEAD3, SNX8, AHCYL2,
P2RX5, PTGIR, DNTTIP1, FBLIM1, TP53INP1, ZBBX, GPR87, CORO1C, IKBKB, ADORA3, H0YGG7_HUMAN, DNAJB2, J3QL51_HUMAN, SPAG5, CRLF1, DEFB103B, ADAMTS12, MESP1, EGLN1, TM4SF1, NOL11, SHH, CA4, HSD17B10, PI16,
TXNDC5, TPSAB1, LAMTOR2, IFITM2, MAPKAP1, CREB3L2, PTP4A3, GPA33, SMIM19, ADAMDEC1, UBE2G2, MUL1, FAM222B, SCOC, CFL1, THEM5, NXF1, GMPR2, NASP, GLYCTK, PFN2, CEP97, FZD2, H2BC4, PLAGL1,
KRTCAP3, SLC9B2, CYP1B1, SH3D19, POLR2J3, HSPA6, DCAKD, ATP5F1A, ITGA2B, DDX59, IHH, NDUFA5, SNX24, KCNJ5-AS1, HYDIN, GRP, PHC1, P4HTM, HNRNPD, PTCH1, MED6, PPME1, SLX1B, GLYATL1, GIMAP4,
MBD4, WLS, BHMT, ALAS2, METTL4, RENBP, TUBB4B, TMEM223, RAB40A, KRI1, H2BC8, RNPEP, COQ5, CHRDL1, SERPINB3, CDK7, TRH, ZNF181, HIGD1A, KCNK2, KLRC4, TLR4, PPIE, RUVBL2, PRKCSH,
HOXC6, LTAP1, CMTM3, PSME1, CLN3, LMBR1, TMEM219, STT3A, CCND3, TRHDE, TMEM160, MBP, SRXN1, TNFAIP1, HHAT, PDCD5, SDSL, PLA2G1B, FAM133B, SYNGR2, SLC4A9, VIRMA, TRIP4, SERPINA6, CFAP410,
SCNN1G, MAST4, PSMA2, PNPLA4, CBS, CRIPAK, LOXL1, TFF3, GNPAT, CCT5, ATP1B3, SUPT6H, WWP1, RBCK1, SMPD4, PRKG1, INTS3, CDH16, CNGA4, STMN1, ANXA1, ALKBH4, HSD17B4, FBXW11, ZC3H7B,
BDKRB2, MYZAP, A8K854_HUMAN, PLD3, LRR1, MMP28, YIPF3, PRPF38B, FERMT3, PNMT, GLA, SNCB, SLC27A3, SLIT2, PCDHA4, COPB2, PPOX, MRS2, RAB3C, SCLT1, CD300C, ZNF37A, EFHD1, ENO1, OPALIN,
SAMD8, SMARCAL1, G6PD, NAPG, CLDN5, TRIM35, UGT2A1, KCNRG, SESN3, FRAT1, ALDH4A1, STIP1, WWC2, GLB1L3, IRF8, CALB1, ERI3, CTF1, HIKESHI, TNFAIP6, ZNF773, EDN3, EIF4B, SH3BP5L, KLF4,
TRAPPC12, ATP8B2, FAM32A, PSMD10, PLPP5, PARVG, CLEC3B, HNRNPF, TRIP10, SCRN3, LLGL2, NDUFB2, SLC35B2, UBIAD1, ODAM, LAMTOR3, SERPINB1, BPIFB1, CAMK2B, FOXM1, RAD51B, SNRPE, SDHD, PLEKHA8, MUC22,
PAICS, ACE, ACTR3C, RNF128, RMI2, SLC39A1, RPL13A, KIF22, DNAH6, EBAG9, MMP15, RPRM, MRPL9, IFT46, SCNN1A, GPR173, PRCP, GLIS1, PPA2, SPCS2, LTBR, DOCK8, IPO5, AVPR1A, PCBP2,
ARSI, LDLRAD1, VPS35, LCN1, E2F6, PCDHGB4, INTS10, TRMO, C12orf57, FSCN1, PNO1, NUSAP1, RDH14, USE1, SELENOM, ST6GALNAC4, ZNF589, SLC26A1, RPL7A, LRRC8A, ATP5MC1, TENT4A, ZCCHC4, THBS3, NAA10,
ZNF438, P4HB, N4BP2, CYRIB, TMEM268, NDST1, PHYHD1, SSPN, PDGFB, BCL3, SNAPC2, PPP1CB, TWF2, G0S2, ZNF394, NOLC1, BIRC5, FEN1, TBXA2R, ZNF84, CCKBR, ILF2, NTHL1, ANAPC16, MIER1,
PUM2, DCUN1D1, MED29, ISY1-RAB43, PPP1R16A, TMC3, CLEC12A, IL6, AGR3, IL36B, TSC22D1, TMEM69, PTGS2, RNASEH1, CREBRF, DCAF11, ACADVL, PLAU, CLDN11, GALNT3, TMEM18, CDH26, AFAP1L1, JUP, ZNF343,
SURF4, CH25H, FLCN, SMU1, UBL4A, WDR19, NTN4, HBG2, VPS51, H2AX, GSTT1, ZBED5, P3H2, UBE2T, NKIRAS1, DLC1, FOXRED1, ANKRD49, CPVL, CYP2W1, WDR24, DNALI1, DGLUCY, TMEM14A, ANGPT2,
ANKRD13D, RAB8B, ANXA10, TIE1, STYX, PPM1A, EDEM3, PEBP4, SURF6, RUSC1, IRX1, PRCC, MISO1, PTEN, ECHDC3, LIPH, TUBA4A, IFT172, TMEM116, PDIA4, PIGH, LTB4R, TAF12, BMP5, DHX34,
MAP3K19, CLTB, FASTKD5, UCHL3, FERMT2, CD180, CBFA2T3, CALCRL, FGF18, ELOA, CCNQ, CSTPP1, ICAM1, PTPN14, ZNF689, PIGO, ENTPD1, TMEM184B, KANK2, COPRS, IFT122, SOX7, SAR1A, BCL2L1, SLC12A8,
HECTD4, WWOX, SIGIRR, CIMAP3, LMNA, NR0B1, KAT6B, WDR72, MTPN, C14orf119, PFN1, SULT1C2, SATB1, MAX, GOSR2, PAX9, EHD2, ISY1, LUM, CETN3, GCAT, RAB3A, EI24, ZNF222, ITGA9,
PEX19, RIPK4, SUMO2, YIF1B, BASP1, HCST, ELANE, NEDD9, ATF4, CIRBP, MEX3C, PRKRIP1, DMAC2, DAZAP2, SNRNP35, KLHDC3, MRPS21, INCENP, VWF, AQP3, ICAM4, ALOX15, CEP131, VTI1A, KLF6,
ARRB2, NDUFB8, SF3A3, H2BC7, PELP1, SLC25A22, WDR77, FXYD6, TRMU, MCTP2, RASAL1, ZNF226, C3orf52, RPL17, MAP3K5, POR, NARF, SPEF2, H1-10, PYCR3, LAMP3, PLEKHG3, ING2, EPHX2, SLFNL1,
ITGB4, PEX11A, MTUS1, NOP9, WRAP73, EMCN, GYPE, ABCF2, POLE3, MIB1, VCPIP1, FAIM2, WDR45, DUSP22, RIN1, ANXA5, KCNJ5, LTF, SNRPD3, CD2BP2, ZFP62, TMEM101, HBA1, GPC1, CSNK1A1,
RPS7, ZMAT5, C4BPA, SPMIP6, ADCY4, ZDHHC13, GABRP, PEX16, SAT2, PHOSPHO2, HSD17B6, PRKAB1, EIF2B5, ELOVL7, VKORC1, KDM8, EEF1A2, PLEKHB2, RIBC2, RALGAPB, CEP152, SULT1A3, MMACHC, NSUN2, XRCC6,
SHISA2, TMEM59, IRX2, NINJ1, BCAR3, UQCR11, PLEKHG5, ATG9A, SLC46A2, CRIPTO, GJD3, NICN1, RAMP3, ECE2, DEFB125, SNAP47, UBE2N, TXNL4A, MTMR4, DIO2, VASN, ADGRL1, CAV1, VIPR1, CRLF2,
NDUA7_HUMAN, SRPRA, ACVR1, SURF2, YY2, RPL35, CHGB, FAM162B, CDKN1A, PRDX5, ACTG1, MARCHF9, GRPR, SLC5A9, PQBP1, RPL6, TBXAS1, CANT1, KCNA10, HVCN1, TBPL1, LRFN3, GUSB, NAA20, PDIA5,
TBC1D22A, RCAN3, CABLES1, DHPS, SULT1C4, ZNF444, APOC1, SIRT3, NTNG1, EEF1G, SLC30A9, PTMA, ZSCAN25, ERCC1, TIAL1, UCHL1, PITRM1, ADGRF1, SACK1D, HECW2, NUDC, ZNF410, SKA2, HAVCR2, PARL,
MUC4, RND1, EIF3I, CHST6, P2RY1, ACY1, CHST15, S100A12, FUT7, ZP3, SSH2, ADAMTS14, NIFK, BBS10, SPARCL1, DDB1, NOP16, KRABD1, LIMS2, MXI1, C1QBP, MRPS33, NUDT16L1, VPS16, MTARC2,
BRK1, GPKOW, KLF2, ATAD1, SLAMF7, MLLT11, ARSG, MLYCD, PIGS, PRPSAP1, RNF213, GPR20, CDC42EP2, MPHOSPH6, FZD6, KXD1, ZNF207, RPS11, KCNK17, TMED3, CAPNS1, PTGES3, BCKDK, RALB, SLC16A14,
CKMT1A, FZD7, DFFB, GIT1, TALDO1, BOD1, ICAM3, CASP7, SLC2A9, DMAC1, TBCC, ZNF34, PARD3, PSMD4, RGP1, GCNA, HEY2, ING4, MCM2, CTSF, FDXR, TLE6, SLC39A4, NCAPH2, CLEC7A,
GGTLC1, SMAD7, THOP1, SERPINE1, GIMAP2, HMGCS1, MON1A, PLA2G2F, AGBL2, CASP6, GADD45A, TGFB2, UCK2, SGO1, IFT70B, RANGRF, MAP1B, DNAJC11, APEX1, CLOCK, TBC1D31, DNAJA3, KCNJ8, LAPTM4B, IST1,
USP15, SDF2, DDC, NAMPT, COX19, SKAP2, CFAP52, CHST14, CD300LG, CKAP4, ATG13, DICER1, MMP14, IK, C1D, IFNGR2, AARSD1, CRBN, ZSCAN1, TNFRSF10D, PSMC1, APOO, PC, ARL6IP4, PSMD13,
ACP5, ALKBH3, PCDH20, BDKRB1, CST7, RAB3B, PDGFRA, RABGGTA, SLC39A12, CHST11, HRH1, DDX39A, OXA1L, STAT2, MAPK1, FBXW2, SLC31A1, PDE5A, SDC2, OLR1, SERINC4, ALCAM, ZFR, RPL7, SEC61G,
FOXP4, RPS6KL1, TUBGCP4, ZNF263, RPL18, PURB, AQP10, CBX6, ATP5IF1, HTR2A, YIPF1, SETD3, B4GALT5, EIF1, JTB, LANCL3, MARVELD2, MRPL40, CTNNBIP1, PSMC3, KIF7, CEP19, ZNF573, RNF185, CALM1,
NKX2-5, FLNC, CTPS2, RBM48, FAM111A, RBM14, PTPN20, RECK, DHRS7B, CDIP1, MAP1S, DNAH11, LCOR, STX4, MPPE1, NCK2, HMGN3, SRSF2, SCNN1D, TWSG1, PDCD2L, SLC7A3, SFR1, NAPA, ZNF528,
HNRNPA1, WASHC4, RAB11FIP1, SOCS2, KDELR1, PDXP, EGLN2, UBQLN1, DDIT4L, ARHGEF15, GYPA, NME1, RCN3, DHRS9, CTDSPL, B4GALT6, STING1, RADIL, DNMT3A, MAGED2, RCAN1, RAB18, BCAP31, AVPR2, SYTL2,
LONRF3, SP2, PAFAH1B3, UBB, CFAP68, PHB1, IL37, CHST9, NDFIP2, UCP2, TUBB3, ZNF777, MOK, SYNCRIP, NUP88, FOXQ1, VILL, ASB3, STXBP2, H3BM72_HUMAN, CXCL8, FAABTP, TRAPPC4, ZNF671, PSMD11,
MAT2A, ECI1, DIMT1, SPTSSB, PYGB, SERBP1, PCDHB13, FASTKD4, ACE2, SMO, GOLT1B, DUSP14, TACR2, SNX27, GRN, LRP10, DUSP26, SDS, AK4, FUT3, ZNF75D, XAB2, FOXA1, ATF1, PIGV,
ACBD6, POLR2D, RPL3, SAT1, CLTA, CLCF1, GNA15, MYH14, TSPAN4, SNX11, MRRF, TRIM7, YPEL2, WDR46, PRKCH, TEX101, DACH2, TTC17, GALNT12, SGCD, ATP5MC2, TMPRSS3, ZNF626, FDX1, XPO7,
TBX5, HCFC2, PA2G4, GSTT2, FOXJ3, TSPEAR, CDC42EP3, SFTPC, HDX, PDGFC, IL17RE, WASHC5, FPGS, COPS7B, COLQ, CYB5R1, SLC26A3, SYF2, TREM1, MXD4, ANXA8L1, PIGG, CYC1, LGALS3BP, ATP6V1E1,
CCNB1IP1, SFTA3, CLDN19, JHY, CTNNA1, TRIM41, ESM1, NIPSNAP1, BRCC3, TMEM71, AKAP14, ABCG4, FBLN5, RAMP1, ZNF296, C3AR1, ETV7, CCT3, ITSN1, GPR4, CDCA5, NEIL1, SLC25A3, TBXT, VPS50,
PBLD, AGTR2, OIT3, SCGN, LOX, NUP62CL, GNL3L, B9D2, MAP3K7, TRIM47, ZFTRAF1, PIK3CA, ZNF174, SMIM7, CAMKMT, ZNF667, DSTN, AOPEP, ZNF486, H0YN99_HUMAN, UQCRH, CLINT1, SLC25A6, AFP, RNF170,
MRPL28, BCAT2, ORAI3, PDLIM4, CKMT1B, AFAP1, CCL13, IL2RB, ZNF787, RNF141, HADH, ASRGL1, USP5, PHGDH, TRIP13, CELF4, FKBP7, CD300E, PELI2, VASP, DUSP10, TRIM13, CD276, WDR5, DMBT1,
GIPC1, THBD, ESS2, FOXF1, ZNF317, GDI1, TMED4, UBQLN2, MAL, BATF2, WDR18, GADD45GIP1, DHRS13, TRIT1, GTF2A2, DUOX1, QARS, CCN4, VPS18, LARP1B, SVBP, ASTE1, GGCT, PPP2R3A, TMEM250,
ZNF12, EIF3M, KBTBD8, GPR68, TSN, METTL22, ADGRG3, ZC2HC1C, RALA, SLX1A, BAG3, ZNF841, SDHAF2, TCIRG1, ZBED8, UBE2I, AP3M2, CD274, SCAF1, PCYOX1, C1orf162, MED19, CLCN2, CUTC, KLK14,
ZFYVE16, U2SURP, PSMD7, KLF9, AKAP10, RPUSD4, FOSL2, OSBPL6, GPT2, E2F5, PBX2, HIBADH, GTF2H1, TAAR1, PDCD1LG2, ARL6IP6, CC2D1A, SF3B3, SF3A2, DPYSL5, C18orf32, NDNF, WNT2, IDH1, GNG10,
GBGT1, EIF4A1, ADAM9, TRAF4, UBAC1, PTP4A1, SPTAN1, SDC4, DCANP1, POP4, GCNT2, RAB20, BCL2L2-PABPN1, SFTPD, GAS6, ATF7IP2, TACR1, EMP3, NFE2, CDC16, MSRA, ZFHX3, TNFRSF11B, SYTL1, RPUSD1,
IL13RA2, TOMM40, DTNBP1, SLC27A4, RBM34, ARPC1B, BLMH, HBG1, GAPDH, SYT17, APOC2, PSMD2, LRRC25, GAREM1, ALYREF, VAPA, UNC50, BAG1, ACAD9, CALM3, MAPK13, DCAF16, IRF2BP1, PSME3, TSPAN32,
USP21, DUT, CLCN3, STXBP3, PAAF1, MAP6D1, DIAPH1, TLR2, SIK1, TXNL1, DRD2, ZNF576, SEC16A, ZNF692, CALM2, AKR1E2, GADD45G, DDX1, CEP20, TSC22D4, PLAAT4, SIRT2, SIRPG, SNRNP25, DKK2,
NAT9, WDR4, COX7A2L, TSPAN6, MAD2L1BP, CNIH3, S1PR1, ZNF85, POU2F1, CPXM2, ATG3, SRGN, GRINA, HAX1, NECAP1, RBM14-RBM4, TCIM, DOLPP1, CISD1, AK9, EXOSC2, RBM42, PREB, MOB3C, TMEM50B,
NUCB1, RILP, LUC7L, POLD2, CMTR1, MAVS, ODAD1, DPT, SFTPA1, EFHD2, FAN1, PIMREG, PPP1CA, TMEM165, IFNAR1, TAF7L, PHPT1, ZBTB33, HBE1, RGS13, FGF10, SLC41A3, MEDAG, PIGC, GGT1,
ACOT2, LETMD1, TWIST1, ATG4D, XPNPEP2, SAP30L, MAN1B1, CCDC124, BLCAP, ADAP1, PIN1, STOML3, LRRTM2, NABP2, E2F8, PTGES3L-AARSD1, ZFAND1, CDK5, NKX2-1, ZDHHC17, HSPBAP1, PDE10A, TFB2M, VCAN, FKBPL,
GATAD2B, CACNA1C, TAGAP, CSGALNACT2, PARK7, CD55, FOLH1, UCHL5, TMEM204, HDAC8, CEP112, RUNDC3A, SUFU, HOMER2, OPHN1, FMO2, NDUFAF3, WTAP, TMEM184C, CDC34, CFC1, ETS1, GGACT, SSRP1, HOXB6,
TARS2, ABCA13, PNLIP, EFEMP1, DEFB119, COTL1, MECOM, HHIPL2, MIB2, ING3, CDS1, GNG11, KPNA5, STARD3, OSBPL2, CERS4, CTSH, PRMT1, GPAA1, RPS27A, B4DKV0_HUMAN, YAP1, SFN, ARHGDIA, DKFZP686D09174.1-001,
CLIC2, MRPL27, MGAT4B, H3-4, CUL9, RGS12, TYSND1, TIGD3, BACE1, HSPBP1, CLK2, GIMAP5, ABCD3, NUTF2, DDX31, MPZL2, ACAA2, FNBP1L, GP5, CCNE2, CBLL1, DNASE2B, TIMM22, STC1, MOCOS,
MRPS25, GOT1, MANBAL, GSR, FURIN, IL24, EXD3, FZD10, DBF4B, CENPT, MRPS24, MED25, DNAH7, SEPTIN7, CAMSAP1, RPS15A, METTL3, BBOF1, CCL19, LAS1L, FOXK1, KANSL1L, CXCL17, ID1, METTL14,
CDCA8, SMN1, RSPO2, RRP1, MS4A8, CD99L2, HSPD1, TPD52L1, CAMKV, PITHD1, TBL3, PRKDC, SULF2, QCR10_HUMAN, CBX8, ARFIP2, TFEB, CD63, SLC44A1, SAE1, NBEAL1, EMC7, FGF5, PLEKHB1, RABEPK,
MCM7, SRM, GSS, LHFPL6, ACAT2, CCAR1, EDNRA, SYPL1, INTS6, CYP4B1, KPNA4, TNFRSF6B, IL27, AGER, COLEC11, NDUFS6, FGF13, FGFR1, ACKR1, TPT1, CXXC5, CD300LF, CA12, NOX4, SINHCAF,
COCH, RBM10, BCKDHA, CYP20A1, MPDU1, EIF3H, GCNT1, LRP8, SPIN2A, MGLL, NHERF2, CCN1, DNAJC19, AFTPH, YBX3, MSLN, EMP2, EFHB, SIRAL1, PCDHGA1, ABL1, FUT8, ZNRF1, CNR1, SULT1A4,
MAGEA3, EXOC3L2, KATNBL1, TMEM139, H2BC6, DNM1L, RAI2, DLX5, CCNJL, VPS28, MT1E, CXCR4, PRORP, MS4A2, PTGES2, SLC16A11, TSLP, GCK, TMEM212, GPATCH2, SMOC1, XPNPEP3, TAF1C, OR9Q1, MAF1,
TLR3, CRIP2, RPL37, PAX6, PCM1, CEP85L, NELFB, SFTPB, ARFGAP3, S100A3, YY1AP1, ZNF14, UBE2V1, CEND1, RASSF8, ECT2, BRME1, PCSK2, RRS1, MBNL3, APBA3, MYNN, NUDT6, LDB2, SAMD1,
AHSA1, CALN1, SH2D1B, CNBP, CCSER2, KRT81, TRIM38, EFCAB6, CACNA1B, USP30, APCDD1L, CCL18, CUL4A, PFKL, RPS17, COL8A1, ZNF365, ZFAND5, UBE2E3, ABHD1, IFT57, CXCL16, ATP6V1B1, TBC1D22B, POLR3D,
RBM18, STPG1, SCTR, GMFG, STX8, PLA2G10, GRB2, PLPP1, GPR162, SELENON, FARSA, TMEM92, VEGFD, RPL36A, U2AF1, AOC3, GPRC5A, IL1B, METTL17, EVL, ARG2, FYCO1, SGTA, CHPF2, TWF1,
APTX, PTTG1IP, PSMB1, SIN3A, KRAS, PHLDB2, PCNA, TTLL7, SH2D2A, ZNF408, TRAIP, VRK1, SERF2, MGST2, TBC1D20, SUCLG1, VOPP1, CRYZ, IKBKG, CDC37L1, ARL6IP5, EDIL3, FXYD1, ZBTB7A, CMSS1,
NT5C3A, ALG11, DHDDS, SKP1, DEGS1, SEPTIN5, STOML2, STEAP4, DNAH5, RPUSD2, LTC4S, ACKR2, SLC34A2, FDFT1, TRAPPC6A, SP3, ZNF649, SETD4, ZCRB1, SERF1B, BAZ2A, FAF2, UNC45A, OR51E1, PILRA,
PLA2G4E, HDDC2, AQP4, MYL6, SLC30A8, EIF2B4, CDC45, CDK10, PDXDC1, RHOT1, PDK2, SNRPD2, TIPRL, IP6K2, RHOQ, APBB2, PSMA4, NGRN, RPL15, DNAJC7, NXN, CPA3, TIPE1, FNTA, SLC25A25,
DEUP1, CNTF, SLC16A4, SPOCK3, NDUFV2, LCMT1, NKX3-1, MIOS, TARS3, ZNF19, COL6A5, FOXF2, QSOX1, CXCR3, RPL26L1, SLC6A4, RNF123, TUFM, COQ4, TSR3, DCN, CHCHD2, WFIKKN1, PYHIN1, CAPN15,
RAB5C, SLC43A3, CLXN, CALD1, PNRC2, KIAA0319L, GP1BA, EIF3D, RACK1, RPL5, CAMK4, SLC17A8, CFAP91, DEFA4, IL17C, RPA3, FBXO22, ZKSCAN1, GFRA3, TNFRSF25, STK11, HMOX2, CCDC81, MMP3, KCND3,
MARVELD3, FBXL14, UBE3C, RPA2, ANAPC5, C19orf33, LPAR2, DHRS12, CENPW, PAM, UBLCP1, VDAC1, ELF5, MUC5B, CES1, ITLN1, H2BC10, DUSP23, ATP5F1D, ZNF496, GEMIN8, ZFYVE19, RBFA, PHF13, SUV39H1,
UBOX5, MTRFR, GUCY1B1, MFSD1, PRDX3, UBC, DDX6, FUZ, KTN1, APEX2, PGAM2, RTN4R, KLF13, CDK5RAP1, COG1, IGSF6, FCN3, RPLP0, MKLN1, SCNN1B, LAP3, TGM6, CPLANE1, HINFP, PUF60,
ABHD3, C1orf116, PIP4P1, RNF5, DLST, CHRNA3, SESN1, NF2, FNDC3B, MRPS2, EIF2S2, NOL4, PCYOX1L, DEFB103A, DPEP2, SLC6A2, NAT1, SMARCA1, MGST3, OCLN, POLR1E, ERP27, MUC7, CDON, LEAP2,
EIF3E, ELMO1, MIMS2, ADAMTSL1, NLRC4, YJU2B, MUC1, KIF20B, FOXA2, THTPA, FOXP1, CD44, RFESD, EYA2, ATP5MG, BYSL, EIF3F, DPAGT1, DNAL4, MED28, WBP1, ZNF79, LRFN4, SFTPA2, SDF2L1,
TSPYL2, ADIPOR1, FZD4, DCUN1D3, DNAH1, OTUB2, NUMA1, LPXN, IFI44, MYLK, FBXO6, BCL2L2, ALG13, MAGEF1, NR2F1, CSK, MLF2, RECQL, STBD1, PTBP1, CCNL1, RBMS2, NR2F6, PDGFRL, MORF4L1,
MPP1, FCGR3A, PABPC1, PDLIM3, COPS3, ARPP21, FRAT2, WDR59, IL1A, UQCRC2, BIN3, ZNF514, SMARCA4, SULT1E1, AGPAT5, AKAP9, EMC2, YARS1, CLSTN2, IL17RB, AZIN1, TIMM17A, NCOA7, REC8, HTR3A,
SCFD2, ARHGAP22, THOC6, GATD3, DNAI4, FBF1, TLCD3A, DNAAF6, COMTD1, DNAH9, HGF, FMO3, TXNRD1, KIFBP, VTN, PTH1R, RSL24D1, BPIFB2, FADD, SOD2, NAPSA, COLEC12, ELMOD3, ERP29, VGLL4,
PSMB7, PPP2R2A, TOP1MT, SLC35A1, P4HA2, SUB1, TMPRSS13
